Organism: Mus musculus
Source: Alliance of Genome Resources disease annotations
Evidence codes: IEA electronic annotation

Associated genes (1):
- Tlk2 (tousled-like kinase 2 (Arabidopsis)): implicated via orthology, IEA based on TLK2 (Hsa)

Disease: autosomal dominant intellectual developmental disorder 57
An autosomal dominant intellectual developmental disorder that has material basis in heterozygous mutation in the TLK2 gene on chromosome 17q23.
Identifier: DOID:0061031
Synonyms: autosomal dominant mental retardation 57; INTELLECTUAL DISABILITY, AUTOSOMAL DOMINANT 57; MRD57
Parent terms: is a autosomal dominant intellectual developmental disorder
